CYP1B1
Homo sapiens, miEAA, NPInter mature

microRNAs (34):
- hsa-miR-339-5p
- hsa-miR-548j-5p
- hsa-miR-559
- hsa-miR-545-3p
- hsa-miR-1179
- hsa-miR-548l
- hsa-miR-548b-3p
- hsa-miR-888-3p
- hsa-miR-3137
- hsa-miR-548a-5p
- hsa-miR-1245a
- hsa-miR-222-3p
- hsa-miR-409-3p
- hsa-miR-548c-3p
- hsa-miR-433-3p
- hsa-miR-142-3p
- hsa-miR-548k
- hsa-miR-488-3p
- hsa-miR-1976
- hsa-miR-548d-3p
- hsa-miR-216a-3p
- hsa-miR-491-3p
- hsa-miR-548i
- hsa-miR-603
- hsa-miR-548h-5p
- hsa-miR-124-3p
- hsa-miR-221-3p
- hsa-miR-1264
- hsa-miR-9-3p
- hsa-miR-616-3p
- hsa-miR-2355-5p
- hsa-miR-548w
- hsa-miR-373-3p
- hsa-miR-3681-3p
